Death, Sudden, Cardiac
Homo sapiens, Harmonizome dataset dbGAP Gene-Trait Associations

Set type: trait
Association: gene-trait associations curated from genetic association studies
Measurement: genetic association by data aggregation from genome-wide association and other genetic association studies

Genes (26):
- ZNF385B (zinc finger protein 385B)
- MAML2 (mastermind like transcriptional coactivator 2)
- BAZ2B (bromodomain adjacent to zinc finger domain 2B)
- GRIA1 (glutamate ionotropic receptor AMPA type subunit 1)
- ESR1 (estrogen receptor 1)
- KCTD1 (potassium channel tetramerization domain containing 1)
- ACYP2 (acylphosphatase 2)
- AP1G2 (adaptor related protein complex 1 subunit gamma 2)
- DEGS2 (delta 4-desaturase, sphingolipid 2)
- ATF1 (activating transcription factor 1)
- CHRNB4 (cholinergic receptor nicotinic beta 4 subunit)
- ARL5B (ARF like GTPase 5B)
- MARCHF10 (membrane associated ring-CH-type finger 10)
- PLCE1 (phospholipase C epsilon 1)
- LOC650157
- PARP4 (poly(ADP-ribose) polymerase family member 4)
- TANC1 (tetratricopeptide repeat, ankyrin repeat and coiled-coil containing 1)
- CDH4 (cadherin 4)
- OCM2 (oncomodulin 2)
- CLSTN2 (calsyntenin 2)
- SIN3A (SIN3 transcription regulator family member A)
- RAP1GAP2 (RAP1 GTPase activating protein 2)
- RSPH6A (radial spoke head 6 homolog A)
- TMEFF2 (transmembrane protein with EGF like and two follistatin like domains 2)
- CHL1 (cell adhesion molecule L1 like)
- GALNT13 (polypeptide N-acetylgalactosaminyltransferase 13)
